# microvillus

Organism: Xenopus tropicalis
Source: Gene Ontology annotations
Aspect: cellular component
Evidence codes: IBA biological aspect of ancestor; IEA electronic annotation; ISS sequence or structural similarity

Thin cylindrical membrane-covered projections on the surface of an animal cell containing a core bundle of actin filaments. Present in especially large numbers on the absorptive surface of intestinal cells.

Genes annotated directly (1):
- calml4 (calmodulin like 4): located in, ISS; IEA

Genes annotated directly: located in, IEA (7):
- cd44 (CD44 molecule (IN blood group))
- myo6 (myosin VI)
- myo7a (myosin 7a)
- nherf1 (NHERF family PDZ scaffold protein 1)
- podxl (podocalyxin like)
- ush1c (USH1 protein network component harmonin)
- vil1 (villin 1)

Genes annotated directly: is active in, IBA (19):
- anks4b (ankyrin repeat and sterile alpha motif domain containing 4B)
- ezr (ezrin)
- fscn1 (fascin actin-bundling protein 1)
- grxcr2 (glutaredoxin, cysteine rich 2)
- LOC100145115 (uncharacterized LOC100145115)
- LOC101733172 (unconventional myosin-Ig)
- msn (moesin)
- myo1a (myosin IA)
- myo1c (myosin IC)
- myo1d (myosin ID)
- myo1e (myosin IE, gene 1)
- myo1e.2 (myosin IE, gene 2)
- myo1f (myosin IF)
- myo1h (myosin IH)
- prom1 (prominin 1)
- prom2 (prominin 2)
- prom3 (prominin 3)
- rdx (radixin)
- stard10 (StAR related lipid transfer domain containing 10)

Further genes annotated to more specific terms (2):
cdhr2, slc7a11

Identifier: GO:0005902
Parent terms: is a actin-based cell projection
Child terms with annotated genes: microvillus membrane (6)
